Organism: Mus musculus
Source: TFLink, small- and large-scale evidence (part 1 of 3)

Targets (8897):
1110004F10Rik, 1500011B03Rik, 1600014C23Rik, 1700001O22Rik, 1700010I14Rik, 1700018B08Rik, 1700069L16Rik, 1700109H08Rik, 1810010H24Rik, 1810024B03Rik, 1810062G17Rik, 2010109A12Rik, 2200002D01Rik, 2200002J24Rik, 2210016L21Rik, 2210418O10Rik, 2310003L06Rik, 2310022A10Rik, 2310057M21Rik, 2310061I04Rik, 2410002F23Rik, 2610008E11Rik, 2610021A01Rik, 2700049A03Rik, 3300002I08Rik,
4833439L19Rik, 4930404H24Rik, 4930408O17Rik, 4930447C04Rik, 4930469K13Rik, 4930519G04Rik, 4930519P11Rik, 4930524J08Rik, 4930558K02Rik, 4931422A03Rik, 4933406P04Rik, 4933415A04Rik, 4933427D06Rik, 4933428M09Rik, 4933430I17Rik, 5730522E02Rik, 6820408C15Rik, 8030474K03Rik, 9030612E09Rik, 9130008F23Rik, 9130213A22Rik, 9130230L23Rik, 9230112D13Rik, 9530068E07Rik, A230052G05Rik,
A2m, A330017A19Rik, A430033K04Rik, A4galt, A730061H03Rik, A830005F24Rik, A930002H24Rik, A930003A15Rik, A930033H14Rik, AA474408, Aaas, Aacs, Aagab, Aak1, Aamdc, Aamp, Aanat, Aar2, Aars1, Aars2, Aasdh, Aasdhppt, Aass, Aatf, AB124611,
Abat, Abca1, Abca16, Abca17, Abca2, Abca3, Abca5, Abca7, Abca8b, Abcb1b, Abcb6, Abcb8, Abcc1, Abcc10, Abcc2, Abcc3, Abcc4, Abcc5, Abcd1, Abcd3, Abcd4, Abce1, Abcf1, Abcf2, Abcf3,
Abcg1, Abcg2, Abcg4, Abcg5, Abhd10, Abhd11, Abhd12, Abhd12b, Abhd13, Abhd16a, Abhd17a, Abhd17b, Abhd17c, Abhd18, Abhd2, Abhd3, Abhd4, Abhd5, Abhd8, Abi1, Abi2, Abi3, Abi3bp, Abitram, Abl1,
Abl2, Ablim1, Abr, Abraxas1, Abt1, Abtb2, Acaa2, Acaca, Acacb, Acad10, Acad12, Acad9, Acadl, Acadm, Acadsb, Acap2, Acap3, Acat2, Acbd3, Acbd4, Acbd5, Ace, Acer2, Acer3, Ache,
Acin1, Ackr3, Ackr4, Acly, Aco2, Acot1, Acot4, Acot7, Acot8, Acox3, Acp5, Acsf2, Acsf3, Acsl3, Acsl4, Acsl6, Acss1, Acta2, Actb, Actl6a, Actl6b, Actn1, Actn2, Actn3, Actn4,
Actr10, Actr2, Actr3, Actr3b, Acvr1, Acvr1b, Acvr2a, Acvr2b, Acy1, Acy3, Acyp1, Adad1, Adad2, Adam11, Adam15, Adam17, Adam19, Adam22, Adam23, Adam33, Adam5, Adam9, Adamts10, Adamts17, Adamts18,
Adamts19, Adamts20, Adamts3, Adamts4, Adamts6, Adamts9, Adamtsl3, Adamtsl5, Adap1, Adar, Adarb1, Adck2, Adck5, Adcy7, Adcy9, Add1, Add3, Adgra1, Adgra2, Adgra3, Adgrb1, Adgrb3, Adgre5, Adgrg1, Adgrl2,
Adgrl3, Adgrv1, Adh4, Adh5, Adh6b, Adhfe1, Adipor1, Adipor2, Adk, Adnp, Adnp2, Ado, Adprs, Adra1d, Adrm1, Adsl, Aebp1, Aebp2, Aen, Afap1l1, Afap1l2, Afdn, Aff1, Aff4, Afg1l,
Afg3l1, Afmid, Aftph, Agap1, Agap3, Agbl3, Agbl4, Agbl5, Agfg1, Agfg2, Agk, Agl, Ago1, Ago2, Ago3, Ago4, Agpat1, Agpat3, Agpat5, Agps, Agrn, Agrp, Agtpbp1, Agtrap, Ahcyl1,
Ahcyl2, Ahdc1, Ahi1, Ahrr, Ahsa2, AI987944, Aida, Aig1, Aim2, Aimp1, Aimp2, Aip, Aire, Airim, Ajuba, Ak1, AK157302, Ak2, Ak4, Ak6, Ak7, Ak9, Akain1, Akap1, Akap10,
Akap11, Akap12, Akap13, Akap7, Akap8l, Akirin1, Akirin2, Akr1a1, Akr1c19, Akr1e1, Akr7a5, Akt1s1, Akt2, Akt3, Aktip, Alad, Alas1, Alcam, Aldh18a1, Aldh1a1, Aldh1a2, Aldh1a3, Aldh4a1, Aldh6a1, Aldh7a1,
Aldoa, Aldoart2, Aldoc, Alg1, Alg10, Alg11, Alg12, Alg13, Alg3, Alg6, Alg8, Alg9, Alk, Alkbh2, Alkbh3, Alkbh5, Alkbh6, Alkbh7, Alox5, Aloxe3, Alpk3, Als2cl, Alx3, Alyref, Alyref2,
Amacr, Ambra1, Amd1, Amdhd2, Amer1, Amer2, Amer3, Amh, Ammecr1, Amn1, Amot, Amotl2, Ampd2, Amt, Amz1, Amz2, Anapc10, Anapc11, Anapc13, Anapc16, Anapc2, Anapc4, Anapc5, Ang, Angel1,
Angel2, Angpt1, Angpt2, Angpt4, Ank1, Ank2, Ank3, Ankef1, Ankfy1, Ankhd1, Ankib1, Ankle2, Ankra2, Ankrd10, Ankrd12, Ankrd13d, Ankrd16, Ankrd17, Ankrd24, Ankrd26, Ankrd27, Ankrd28, Ankrd29, Ankrd34a, Ankrd34b,
Ankrd39, Ankrd40, Ankrd45, Ankrd46, Ankrd50, Ankrd54, Ankrd6, Ankrd60, Ankrd65, Anks1b, Anks3, Anks6, Ankzf1, Ano10, Ano3, Ano4, Ano8, Anp32a, Anp32b, Anp32e, Anpep, Antkmt, Anxa11, Anxa2, Anxa5,
Anxa9, Aopep, Aox3, Ap1g1, Ap1g2, Ap1m2, Ap2a1, Ap2a2, Ap2b1, Ap2m1, Ap3b1, Ap3m1, Ap3m2, Ap3s1, Ap3s2, Ap4b1, Ap4e1, Ap5b1, Ap5m1, Ap5s1, Ap5z1, Apaf1, Apba1, Apba2, Apbb1,
Apbb2, Apbb3, Apc, Apc2, Apcdd1, Apeh, Apela, Aph1a, Aph1b, Aph1c, Api5, Aplp1, Apmap, Apobec1, Apobec3, Apoc2, Apoe, Apol6, Apold1, Apoo, App, Appl1, Appl2, Aprt, Aptx,
Aqp3, Aqp5, Aqr, Ar, Araf, Arap2, Arb2a, Arc, Arcn1, Arf2, Arf6, Arfgap1, Arfgap2, Arfgef1, Arfip1, Arfrp1, Arg2, Arglu1, Arhgap11a, Arhgap12, Arhgap15, Arhgap18, Arhgap19, Arhgap21, Arhgap22,
Arhgap24, Arhgap27, Arhgap28, Arhgap29, Arhgap31, Arhgap32, Arhgap33, Arhgap35, Arhgap36, Arhgap44, Arhgap6, Arhgap8, Arhgdia, Arhgdib, Arhgdig, Arhgef1, Arhgef10, Arhgef11, Arhgef12, Arhgef15, Arhgef2, Arhgef25, Arhgef26, Arhgef37, Arhgef4,
Arhgef40, Arhgef7, Arhgef9, Arid1a, Arid1b, Arid2, Arid3a, Arid3b, Arid3c, Arid4a, Arid4b, Arid5a, Arid5b, Arih2, Ark2c, Ark2n, Arl1, Arl10, Arl13b, Arl14ep, Arl15, Arl16, Arl2bp, Arl3, Arl4a,
Arl4c, Arl4d, Arl5a, Arl5b, Arl6, Arl6ip1, Arl6ip4, Arl6ip5, Arl6ip6, Arl8a, Arl8b, Armc1, Armc6, Armc8, Armc9, Armcx1, Armcx4, Armh1, Armh3, Arnt, Arnt2, Arpc1b, Arpc2, Arpc3, Arpc4,
Arpc5, Arpc5l, Arpp19, Arrb1, Arrdc3, Arrdc4, Arsa, Arsg, Arsk, Art5, Arv1, Arvcf, Arxes1, Arxes2, Asah1, Asap1, Asap2, Asb1, Asb13, Asb15, Asb16, Asb3, Asb5, Asb6, Asb8,
Asb9, Ascc1, Ascc2, Ascc3, Ascl4, Asf1a, Asf1b, Ash1l, Ash2l, Asic5, Asl, Asnsd1, Aspa, Asph, Asphd2, Aspm, Aspscr1, Asrgl1, Ass1, Astn1, Astn2, Asxl1, Asxl2, Atad1, Atad2,
Atad2b, Atf1, Atf2, Atf3, Atf4, Atf5, Atf6, Atf6b, Atf7, Atf7ip, Atf7ip2, Atg10, Atg101, Atg12, Atg13, Atg14, Atg16l1, Atg16l2, Atg2a, Atg2b, Atg3, Atg4c, Atg5, Atg7, Atg9a,
Atg9b, Atic, Atl1, Atl2, Atl3, Atmin, Atn1, Atoh1, Atoh7, Atoh8, Atosb, Atox1, Atp10a, Atp10d, Atp11a, Atp11b, Atp12a, Atp13a1, Atp13a3, Atp1a1, Atp1b1, Atp1b2, Atp1b3, Atp23, Atp2a2,
Atp2b1, Atp2c1, Atp4a, Atp5f1a, Atp5f1b, Atp5f1d, Atp5f1e, Atp5mc1, Atp5mc2, Atp5mc3, Atp5me, Atp5mf, Atp5mj, Atp5mk, Atp5pd, Atp5pf, Atp6ap1, Atp6ap2, Atp6v0a1, Atp6v0a2, Atp6v0a4, Atp6v0b, Atp6v0d1, Atp6v1b2, Atp6v1c1,
Atp6v1d, Atp6v1e1, Atp6v1g2, Atp6v1h, Atp7a, Atp7b, Atp8a1, Atp8b2, Atp8b3, Atp8b5, Atp9a, Atp9b, Atpaf1, Atpaf2, Atr, Atrip, Atrn, Atrnl1, Atxn1, Atxn1l, Atxn2, Atxn2l, Atxn3, Atxn7l1, Atxn7l2,
Atxn7l3, Atxn7l3b, AU018091, AU040320, Auh, Aup1, Aurka, Aurkaip1, Aurkb, Auts2, Aven, Avl9, Avpi1, AW551984, Axdnd1, Axin1, Axin2, Axl, Azi2, Azin1, B230217C12Rik, B230307C23Rik, B3galnt1, B3galnt2, B3galt1,
B3galt4, B3gat1, B3gnt2, B430305J03Rik, B4galnt1, B4galnt4, B4galt3, B4galt4, B4galt5, B4galt6, B4galt7, B4gat1, Babam1, Babam2, Bach2, Bag2, Bag5, Bag6, Bahcc1, Bahd1, Baiap2, Baiap2l1, Bambi, Bap1, Bard1,
Barhl1, Basp1, Batf3, Bax, Baz1a, Baz1b, Baz2b, Bbc3, Bbof1, Bbs12, Bbs4, Bbs5, Bbs7, Bbs9, Bbx, BC030500, BC034090, BC051142, Bcam, Bcan, Bcap29, Bcap31, Bcar1, Bcar3, Bcas1,
Bcas3, Bcat1, Bcdin3d, Bckdhb, Bcl10, Bcl11a, Bcl2, Bcl2l1, Bcl2l11, Bcl2l13, Bcl2l14, Bcl3, Bcl6, Bcl6b, Bcl7a, Bcl7b, Bcl7c, Bcl9, Bcl9l, Bclaf1, Bclaf3, Bcor, Bcs1l, Bdh1, Bdh2,
Bdnf, Bdp1, Becn1, Begain, Bend4, Bend5, Bend6, Best1, Bet1, Bet1l, Bhlhb9, Bhlhe41, Bhmt2, Bicc1, Bicd1, Bicd2, Bicdl1, Bid, Bik, Bin2, Birc2, Birc3, Birc5, Birc6, Blm,
Blmh, Blnk, Bloc1s3, Bloc1s4, Bloc1s5, Bloc1s6, Bltp1, Bltp3a, Blvra, Bmal1, Bmf, Bmi1, Bmp2k, Bmp4, Bmp6, Bmp7, Bmpr1a, Bms1, Bnc1, Bnc2, Bnip2, Bnip3l, Boc, Bod1, Bod1l,
Bok, Bola1, Bola2, Bola3, Boll, Bora, Bpgm, Bpifb4, Bpifc, Bpnt1, Bpnt2, Braf, Brap, Brca1, Brca2, Brd10, Brd2, Brd3, Brd4, Brd7, Brdt, Brf2, Brinp1, Brinp2, Brinp3,
Brip1, Brk1, Brme1, Brms1, Brox, Brpf1, Brsk1, Brsk2, Brwd1, Bscl2, Bsdc1, Bsn, Btaf1, Btbd1, Btbd10, Btbd18, Btbd19, Btbd3, Btbd6, Btbd7, Btbd8, Btbd9, Btc, Btf3l4, Btg2,
Btg3, Btla, Btnl10, Bub3, Bud13, Bud23, Bysl, Bzw1, Bzw2, C1d, C1galt1, C1ql4, C2, C2cd2, C2cd3, C2cd4c, C2cd5, C8b, C8g, Ca10, Ca2, Ca3, Ca5b, Ca7, Caap1,
Cab39, Cab39l, Cabin1, Cables2, Cabyr, Cacfd1, Cacna1a, Cacna1e, Cacna1g, Cacna1i, Cacna2d2, Cacna2d3, Cacnb1, Cacnb2, Cacnb3, Cacng2, Cacng5, Cacng7, Cactin, Cacul1, Cadm2, Cadps2, Cage1, Calb1, Calcoco2,
Calcrl, Cald1, Calhm5, Calm1, Calm2, Calm3, Calr, Calr4, Calu, Camk1d, Camk2d, Camk2g, Camk2n1, Camkk1, Camkk2, Camkmt, Camkv, Caml, Camsap1, Camta1, Camta2, Cand1, Cand2, Cant1, Canx,
Cap1, Cap2, Capn15, Capns1, Caprin1, Caprin2, Capsl, Capstert, Capza1, Capza2, Capzb, Card10, Card14, Carf, Carm1, Carnmt1, Cars2, Casc3, Cask, Caskin1, Caskin2, Casp2, Casp3, Casp8ap2, Casp9,
Cast, Castor2, Casz1, Cat, Catsper2, Catsperd, Catspere2, Cav1, Cavin3, Cbarp, Cbfa2t2, Cbfa2t3, Cbfb, Cbl, Cblb, Cbll1, Cbln1, Cbln2, Cbln3, Cbr1, Cbr3, Cbr4, Cbs, Cbx1, Cbx4,
Cbx5, Cbx6, Cbx7, Cc2d1a, Cc2d1b, Ccar1, Ccbe1, Ccdc102a, Ccdc106, Ccdc107, Ccdc112, Ccdc12, Ccdc122, Ccdc124, Ccdc126, Ccdc136, Ccdc137, Ccdc141, Ccdc146, Ccdc148, Ccdc15, Ccdc152, Ccdc162, Ccdc17, Ccdc171,
Ccdc172, Ccdc177, Ccdc181, Ccdc186, Ccdc191, Ccdc196, Ccdc30, Ccdc34, Ccdc38, Ccdc43, Ccdc47, Ccdc50, Ccdc51, Ccdc57, Ccdc59, Ccdc6, Ccdc61, Ccdc66, Ccdc68, Ccdc71l, Ccdc73, Ccdc74a, Ccdc77, Ccdc83, Ccdc85c,
Ccdc86, Ccdc88a, Ccdc88c, Ccdc9, Ccdc91, Ccdc92, Ccdc92b, Ccdc9b, Ccer1, Cchcr1, Ccl25, Ccm2, Ccn2, Ccn3, Ccn5, Ccna2, Ccnb1, Ccnb2, Ccnc, Ccnd1, Ccnd3, Ccne2, Ccnf, Ccng2, Ccnh,
Ccni, Ccnj, Ccnjl, Ccnk, Ccnl1, Ccnl2, Ccno, Ccnq, Ccnt1, Ccnt2, Ccny, Ccnyl1, Ccrl2, Ccsap, Ccser2, Cct3, Cct4, Cct7, Cct8, Ccz1, Cd109, Cd151, Cd164, Cd164l2, Cd180,
Cd274, Cd276, Cd2ap, Cd300lg, Cd302, Cd320, Cd47, Cd55, Cd59b, Cd63, Cd7, Cd70, Cd80, Cd81, Cd82, Cd86, Cd9, Cd93, Cdadc1, Cdan1, Cdc123, Cdc14b, Cdc16, Cdc20, Cdc20b,
Cdc23, Cdc25a, Cdc25c, Cdc34, Cdc40, Cdc42, Cdc42bpa, Cdc42bpb, Cdc42bpg, Cdc42ep3, Cdc42ep4, Cdc42se1, Cdc45, Cdc50a, Cdc5l, Cdc7, Cdc73, Cdca2, Cdca3, Cdca5, Cdca7, Cdca7l, Cdca8, Cdcp1, Cdh1,
Cdh10, Cdh11, Cdh18, Cdh2, Cdh3, Cdh4, Cdh7, Cdh8, Cdhr1, Cdhr18, Cdip1, Cdipt, Cdiptos, Cdk1, Cdk10, Cdk12, Cdk13, Cdk14, Cdk16, Cdk17, Cdk19, Cdk20, Cdk2ap1, Cdk2ap2, Cdk4,
Cdk5, Cdk5r1, Cdk5r2, Cdk5rap1, Cdk5rap3, Cdkl2, Cdkl3, Cdkl5, Cdkn1a, Cdkn1b, Cdkn2a, Cdkn2aip, Cdkn2c, Cdkn2d, Cdkn3, Cdnf, Cdr2, Cdr2l, Cds1, Cdt1, Cdv3, Cdyl2, Cebpa, Cebpd, Cebpg,
Cebpzos, Cecr2, Cela2a, Celf1, Celf2, Celf3, Celf4, Celf6, Celsr1, Celsr2, Cenatac, Cend1, Cenpa, Cenpb, Cenpe, Cenpf, Cenpk, Cenpl, Cenpn, Cenpo, Cenpp, Cenps, Cenpt, Cenpu, Cenpv,
Cenpx, Cep104, Cep112, Cep120, Cep131, Cep135, Cep152, Cep164, Cep170, Cep192, Cep250, Cep290, Cep295, Cep295nl, Cep350, Cep41, Cep55, Cep57, Cep57l1, Cep63, Cep68, Cep76, Cep78, Cep83, Cep85l,
Cep89, Cep95, Cept1, Cerkl, Cers1, Cers2, Cers5, Ces1e, Cetn2, Cetn3, Cetn4, Cfap126, Cfap161, Cfap184, Cfap20, Cfap20dc, Cfap251, Cfap298, Cfap36, Cfap410, Cfap52, Cfap53, Cfap54, Cfap77, Cfap97,
Cfh, Cflar, Cgas, Cggbp1, Cgn, Cgrrf1, Chac1, Chac2, Chaf1a, Chaf1b, Champ1, Chchd1, Chchd2, Chchd2l2, Chchd4, Chchd5, Chchd6, Chchd7, Chd1l, Chd2, Chd3, Chd4, Chd6, Chd7, Chd8,
Chd9, Chek1, Chek2, Chfr, Chga, Chi3l1, Chic1, Chic2, Chka, Chkb, Chl1, Chmp1b2, Chmp2b, Chmp4b, Chmp4c, Chmp7, Chn1, Chn2, Chordc1, Chp1, Chpf, Chpf2, Chrm3, Chrna7, Chrnb1,
Chst10, Chst11, Chst12, Chst15, Chst3, Chst8, Chst9, Chsy1, Chtf18, Chuk, Ciao2b, Ciart, Cib1, Cibar1, Cic, Cilk1, Cimip3, Cinp, Cip2a, Cipc, Cirbp, Ciroz, Cirsr, Cisd1, Cisd2,
Cish, Cit, Cited2, Ciz1, CK137956, Ckap2, Ckap2l, Ckap4, Ckap5, Ckb, Cklf, Cks1b, Cks2, Clasp1, Clasrp, Clcc1, Clcf1, Clcn2, Clcn3, Clcn4, Clcn6, Clcn7, Cldn11, Cldn12, Cldn20,
Clec12a, Clec16a, Clec2d, Clec2l, Clgn, Clic1, Clic4, Clint1, Clk1, Clk2, Clk3, Clk4, Clmn, Cln5, Clns1a, Clock, Clptm1l, Clpx, Clrn1, Clstn1, Clta, Cltc, Cluh, Clvs1, Clybl,
Cmas, Cmc2, Cmip, Cmklr2, Cmpk2, Cmss1, Cmtm7, Cmtr1, Cmtr2, CN725425, Cnbd2, Cndp2, Cnep1r1, Cnih2, Cnih4, Cnksr3, Cnn3, Cnnm1, Cnnm3, Cnnm4, Cnot1, Cnot10, Cnot11, Cnot12, Cnot3,
Cnot4, Cnot6, Cnot6l, Cnot7, Cnot8, Cnot9, Cnp, Cnppd1, Cnpy1, Cnpy2, Cnpy3, Cnrip1, Cnst, Cntfr, Cntn1, Cntn2, Cntn4, Cntnap2, Cntnap4, Cntnap5a, Cntnap5b, Coa5, Coa6, Coa7, Coa8,
Cobl, Cobll1, Cog1, Cog3, Cog4, Cog5, Cog6, Cog7, Coil, Col11a1, Col13a1, Col1a1, Col23a1, Col24a1, Col25a1, Col28a1, Col2a1, Col4a5, Col5a1, Col6a2, Col6a6, Col7a1, Col8a1, Col9a3, Colec12,
Colq, Commd2, Commd3, Commd4, Commd5, Commd6, Commd7, Comt, Cop1, Copa, Copb1, Cope, Copg2, Cops2, Cops3, Cops4, Cops5, Cops6, Cops7a, Cops7b, Cops8, Copz1, Coq10a, Coq10b, Coq2,
Coq3, Coq4, Coq7, Coq8a, Coro1b, Coro1c, Coro2a, Cotl1, Cox10, Cox11, Cox15, Cox17, Cox18, Cox19, Cox5a, Cox5b, Cox5b-ps, Cox6b1, Cox6b2, Cox6c, Cox7a2, Cox8a, Coxfa4, Coxfa4l3, Cp,
Cpap, Cpd, Cpe, Cpeb1, Cpeb2, Cpeb3, Cped1, Cplane2, Cpm, Cpne1, Cpne8, Cpped1, Cpq, Cpsf1, Cpsf3, Cpsf4, Cpsf4l, Cpsf6, Cpt1a, Cpt2, Cptp, Cpxm1, Cpz, Cr1l, Cr2,
Crabp2, Cracd, Cracdl, Cracr2a, Cradd, Cramp1, Crat, Crbn, Crcp, Creb1, Creb3l1, Creb3l2, Creb5, Crebl2, Crebrf, Crebzf, Creld1, Creld2, Crhr2, Crim1, Crip1, Cripto, Crkl, Crlf1, Crlf2,
Crmp1, Crot, Crtac1, Crtc3, Cry1, Cry2, Cryba4, Crybg1, Crybg2, Cryga, Cryge, Crygn, Cryl1, Cryz, Cs, Csad, Csdc2, Csde1, Csgalnact1, Csgalnact2, Csk, Csmd1, Csmd3, Csn1s2a, Csnk1a1,
Csnk1e, Csnk1g1, Csnk1g2, Csnk1g3, Csnk2a1, Csnk2a2, Cspg5, Cspp1, Csrnp2, Csrnp3, Csrp2, Cst3, Cstad, Cstb, Cstf1, Cstf2, Cstf2t, Cstf3, Ctbp1, Ctbp2, Ctcf, Ctdnep1, Ctdsp1, Ctdsp2, Ctdspl,
Ctdspl2, Cth, Ctnna1, Ctnna2, Ctnna3, Ctnnal1, Ctnnb1, Ctnnd1, Ctnnd2, Ctps1, Ctsa, Ctsb, Ctsd, Ctso, Cttnbp2nl, Ctu2, Ctxn2, Ctxnd1, Cubn, Cuedc1, Cul1, Cul2, Cul3, Cul4a, Cul4b,
Cul5, Cul7, Cul9, Cutal, Cutc, Cux1, Cux2, Cwc15, Cwc25, Cwc27, Cwf19l1, Cxcl12, Cxcr3, Cxxc4, Cxxc5, Cyb561, Cyb561a3, Cyb561d1, Cyb5a, Cyb5b, Cyb5r1, Cyb5r4, Cyb5rl, Cyc1, Cyfip1,
Cyfip2, Cyhr1, Cyld, Cyp1b1, Cyp24a1, Cyp2a12, Cyp2r1, Cyp2s1, Cyp2u1, Cyp39a1, Cyp4f17, Cyp4x1, Cypt3, Cypt4, Cyren, Cyrib, Cyth2, Cytip, Cyyr1, D16Ertd472e, D2hgdh, D3Ertd751e, D430041D05Rik, D5Ertd579e, D630036H23Rik,
D630039A03Rik, D630045J12Rik, D930020B18Rik, Dab1, Dab2ip, Dach2, Dact2, Dag1, Dagla, Dalrd3, Dao, Dap, Dap3, Dapk1, Dapk2, Dapk3, Dars1, Dars2, Daxx, Dazap1, Dazl, Dbf4, Dbi, Dbndd2, Dbp,
Dbr1, Dbt, Dcaf1, Dcaf10, Dcaf11, Dcaf12, Dcaf12l1, Dcaf13, Dcaf15, Dcaf6, Dcaf7, Dcakd, Dcbld1, Dcbld2, Dcdc2a, Dchs1, Dclk1, Dclk2, Dclre1b, Dclre1c, Dcp1a, Dcp1b, Dcp2, Dcph1, Dcps,
Dcst1, Dctn1, Dctn2, Dctn5, Dctn6, Dctpp1, Dcun1d1, Dcun1d3, Dcun1d4, Dcun1d5, Dda1, Ddb2, Ddc, Ddhd1, Ddhd2, Ddias, Ddit3, Ddit4, Ddost, Ddr1, Ddt, Ddx18, Ddx19a, Ddx19b, Ddx20,
Ddx27, Ddx31, Ddx39a, Ddx39b, Ddx3x, Ddx4, Ddx41, Ddx42, Ddx43, Ddx46, Ddx49, Ddx50, Ddx51, Ddx52, Ddx55, Ddx56, Ddx59, Deaf1, Decr1, Dedd2, Def8, Defb20, Defb30, Dek, Dele1,
Dennd10, Dennd1a, Dennd1b, Dennd2a, Dennd2c, Dennd3, Dennd5b, Dennd6b, Denr, Depdc1b, Depdc5, Deptor, Derl1, Derl2, Derl3, Desi2, Det1, Dffb, Dgcr8, Dgkb, Dgke, Dgki, Dgkq, Dgkz, Dguok,
Dhcr24, Dhcr7, Dhdds, Dhodh, Dhps, Dhrs1, Dhrs13, Dhrs3, Dhrs7, Dhx15, Dhx16, Dhx29, Dhx32, Dhx33, Dhx35, Dhx36, Dhx37, Dhx38, Dhx40, Dhx57, Dhx8, Dhx9, Diaph1, Diaph2, Diaph3,
Dicer1, Dimt1, Dip2a, Dip2b, Dip2c, Dipk1a, Dipk1b, Dipk2a, Dis3l2, Disp1, Disp3, Dixdc1, Dkc1, Dkk3, Dkkl1, Dlat, Dlc1, Dleu7, Dlg3, Dlg4, Dlg5, Dlgap1, Dlgap5, Dll1, Dll3,
Dll4, Dlst, Dlx4, Dmac1, Dmac2, Dmap1, Dmc1, Dmd, Dmgdh, Dmrt1, Dmrt2, Dmrt3, Dmrta1, Dmrta2, Dmrtb1, Dmrtc2, Dmwd, Dmxl2, Dna2, Dnaaf1, Dnaaf10, Dnaaf11, Dnaaf19, Dnaaf3, Dnah1,
Dnah7c, Dnah9, Dnai1, Dnai3, Dnai7, Dnaja1, Dnaja2, Dnajb1, Dnajb11, Dnajb12, Dnajb3, Dnajb4, Dnajb5, Dnajb6, Dnajb9, Dnajc1, Dnajc11, Dnajc13, Dnajc14, Dnajc15, Dnajc16, Dnajc17, Dnajc19, Dnajc2, Dnajc21,
Dnajc22, Dnajc25, Dnajc3, Dnajc30, Dnajc5, Dnajc6, Dnajc7, Dnajc8, Dnajc9, Dnal4, Dnase2a, Dnm1, Dnm2, Dnm3, Dnmt1, Dnmt3a, Dnmt3l, Dnpep, Dnttip1, Dnttip2, Doc2a, Doc2b, Dock10, Dock11, Dock3,
Dock4, Dock5, Dock9, Dohh, Dok2, Dok7, Dolk, Dolpp1, Donson, Dop1a, Dot1l, Dpf1, Dpf2, Dpf3, Dph1, Dph3, Dph6, Dpm1, Dpp3, Dpp6, Dpp7, Dpp8, Dpp9, Dppa2, Dppa3,
Dppa5a, Dpy19l1, Dpy19l2, Dpy19l3, Dpy19l4, Dpysl2, Dpysl3, Dpysl5, Dr1, Dram1, Dram2, Drap1, Draxin, Drc10, Drc3, Drc8, Drd2, Drd5, Drg1, Drg2, Drosha, Dsc3, Dsel, Dst, Dstn,
Dstyk, Dtd1, Dtd2, Dtl, Dtnb, Dtwd1, Dtwd2, Dtx2, Dtymk, Dus1l, Dus2, Dus4l, Dusp1, Dusp12, Dusp14, Dusp15, Dusp16, Dusp19, Dusp2, Dusp22, Dusp23, Dusp26, Dusp4, Dusp5, Dusp6,
Dusp7, Dusp8, Dusp9, Dut, Dux, Dvl3, Dxo, Dym, Dync1i1, Dync1i2, Dync1li2, Dync2h1, Dynll1, Dynll2, Dynlt1, Dynlt4, Dynlt5, Dyrk1a, Dyrk1b, Dyrk2, Dysf, Dzank1, Dzip3, E130114P18Rik, E130116L18Rik,
E2f1, E2f2, E2f3, E2f4, E2f5, E2f8, E4f1, Eaf1, Eaf2, Eapp, Ebag9, Ebf1, Ebf2, Ebf4, Ebi3, Ebp, Ecd, Ece1, Ece2, Ecel1, Ech1, Echdc1, Echdc3, Eci1, Eci2,
Eci3, Ecm1, Ecpas, Ect2, Eda, Eda2r, Edc4, Eddm13, Edem1, Edf1, Edn1, Eed, Eef1a1, Eef1akmt1, Eef1akmt4, Eef1d, Eef1e1, Eef1g, Eef2, Eeig2, Efcab11, Efcab14, Efcab3, Efcab6, Efcab7,
Efcc1, Efemp2, Efhc1, Efhc2, Efhd1, Efl1, Efna3, Efnb1, Efnb2, Efnb3, Efs, Eftud2, Egfl7, Egflam, Egln1, Egln2, Egln3, Egr1, Egr2, Egr3, Ehbp1, Ehd3, Ehd4, Ehhadh, Ehmt1,
Ehmt2, Ei24, Eid1, Eid2b, Eif1, Eif1a, Eif1ax, Eif2ak3, Eif2b1, Eif2b3, Eif2d, Eif2s2, Eif2s3x, Eif3a, Eif3d, Eif3e, Eif3f, Eif3g, Eif3h, Eif3m, Eif4a1, Eif4a2, Eif4a3, Eif4b, Eif4e,
Eif4e1b, Eif4ebp2, Eif4enif1, Eif4g1, Eif4g2, Eif4g3, Eif4h, Eif5, Elac1, Elac2, Elapor1, Elavl1, Elavl2, Elavl4, Elf1, Elf3, Elf4, Elk1, Elk3, Ell, Ell2, Ell3, Elmo2, Elmod1, Elmod2,
Eln, Eloa, Elobl, Elovl2, Elovl4, Elovl5, Elovl6, Elp1, Elp3, Elp4, Elp5, Emb, Emc1, Emc2, Emc3, Emc4, Emc6, Emc7, Eme1, Emg1, Eml2, Eml5, Emp2, Emp3, Emx2,
En1, Enah, Enc1, Endou, Endov, Engase, Enkd1, Eno1, Enoph1, Enox1, Enpp4, Ensa, Entpd1, Entpd3, Entpd5, Entpd6, Entrep1, Entrep2, Eogt, Ep300, Ep400, Epb41, Epb41l1, Epb41l2, Epb41l4a,
Epb41l4b, Epb41l5, Epc1, Epc2, Epg5, Epha4, Epha7, Ephb1, Ephb3, Ephb4, Ephx3, Ephx4, Epn1, Epn2, Epo, Eppin, Eprs1, Eps15, Eps8, Eps8l1, Erbb3, Erbb4, Erbin, Erc2, Ercc1,
Ercc2, Ercc3, Ercc5, Ercc6l, Ercc6l2, Ercc8, Erg, Erg28, Ergic1, Eri1, Eri2, Eri3, Erich2, Erlec1, Erlin1, Erlin2, Ermp1, Ero1a, Ero1b, Erp29, Errfi1, Esam, Esco1, Espn, Esr1,
Esr2, Esrrb, Ess2, Esyt2, Etf1, Etfa, Etfb, Etfbkmt, Etfrf1, Etl4, Etnk2, Ets1, Ets2, Etv1, Etv2, Etv4, Etv5, Etv6, Eva1c, Evc2, Evi5, Evi5l, Ewsr1, Exd1, Exd2,
Exo5, Exoc1, Exoc2, Exoc4, Exoc5, Exoc6, Exoc6b, Exoc7, Exoc8, Exog, Exosc1, Exosc4, Exosc7, Exosc9, Ext2, Extl1, Extl2, Extl3, Eya1, Eya3, Eya4, Ezh2, Ezhip, Ezr, F11r,
F2r, F2rl1, F8, Fa2h, Faah, Faap100, Faap20, Faap24, Fabp3, Fads1, Fads2, Faf1, Faf2, Fah, Fahd1, Fahd2a, Faim, Fam107b, Fam110a, Fam111a, Fam117a, Fam117b, Fam120b, Fam124a, Fam131a,
Fam133b, Fam135a, Fam13a, Fam13b, Fam13c, Fam149b, Fam151b, Fam162a, Fam162b, Fam163b, Fam167a, Fam167b, Fam168a, Fam168b, Fam169a, Fam169b, Fam171a2, Fam171b, Fam174a, Fam174b, Fam178b, Fam181b, Fam184a, Fam184b, Fam185a,
Fam193a, Fam204a, Fam20a, Fam20b, Fam217b, Fam219a, Fam220a, Fam221b, Fam222b, Fam227b, Fam228b, Fam241a, Fam241b, Fam3c, Fam47e, Fam50a, Fam53c, Fam72a, Fam76a, Fam76b, Fam78a, Fam78b, Fam81a, Fam8a1, Fam90a1b,
Fam91a1, Fam98c, Fan1, Fancc, Fancd2, Fancd2os, Fancf, Fancg, Fanci, Fancm, Fank1, Far1, Farsb, Fas, Fasn, Fastk, Fastkd1, Fastkd2, Fastkd3, Fastkd5, Fat1, Fat2, Fau, Fbf1, Fbh1,
Fblim1, Fbln1, Fbln2, Fbn2, Fbrsl1, Fbxl12, Fbxl14, Fbxl15, Fbxl16, Fbxl17, Fbxl18, Fbxl19, Fbxl20, Fbxl21, Fbxl3, Fbxl5, Fbxl7, Fbxl9, Fbxo10, Fbxo11, Fbxo15, Fbxo2, Fbxo21, Fbxo22, Fbxo24,
Fbxo25, Fbxo27, Fbxo28, Fbxo3, Fbxo30, Fbxo31, Fbxo32, Fbxo34, Fbxo36, Fbxo38, Fbxo40, Fbxo42, Fbxo44, Fbxo45, Fbxo46, Fbxo47, Fbxo48, Fbxo5, Fbxo6, Fbxo9, Fbxw17, Fbxw2, Fbxw4, Fbxw5, Fbxw7,
Fbxw8, Fcgr3, Fcho1, Fchsd1, Fchsd2, Fcmr, Fcor, Fcsk, Fdft1, Fdps, Fdx1, Fdx2, Fdxacb1, Fdxr, Fech, Fem1b, Fer1l4, Fermt2, Fetub, Fez1, Fgd1, Fgd4, Fgd6, Fgf11, Fgf18,
Fgf20, Fgf7, Fgf8, Fgf9, Fgfbp1, Fgfr1, Fgfr1op2, Fgfr2, Fgfr4, Fgfrl1, Fgl1, Fh1, Fhdc1, Fhip1b, Fhit, Fhl1, Fhl3, Fhl4, Fhod1, Fibcd1, Ficd, Fign, Fignl1, Filip1, Filip1l,
Fip1l1, Fis1, Fiz1, Fkbp14, Fkbp15, Fkbp1a, Fkbp5, Fkbp6, Fkbp8, Fktn, Flacc1, Flad1, Fli1, Flnb, Flot1, Flrt2, Flywch1, Flywch2, Fmc1, Fmn1, Fmn2, Fmnl2, Fmnl3, Fmr1, Fn1,
Fnbp1, Fnbp4, Fndc3a, Fndc3b, Fnip2, Fos, Fosb, Foxb1, Foxc2, Foxf1, Foxh1, Foxj1, Foxj2, Foxj3, Foxk1, Foxk2, Foxl1, Foxl2, Foxn2, Foxn3, Foxo1, Foxo3, Foxo4, Foxp1, Foxp2,
Foxq1, Foxr1, Foxred1, Foxred2, Fpgt, Fra10ac1, Frat2, Frem2, Frg1, Frg2f1, Frmd4a, Frmd4b, Frmd5, Frmd6, Frmpd1, Frrs1, Frs2, Frs3, Fry, Fryl, Frzb, Fsbp, Fscn1, Fsd1, Fst,
Fstl1, Fstl3, Fstl5, Fthl17f, Ftl1, Fto, Ftsj3, Fubp1, Fubp3, Fuca2, Fundc1, Fundc2, Furin, Fus, Fut1, Fut10, Fut8, Fv1, Fxn, Fxr1, Fxr2, Fxyd3, Fxyd5, Fyco1, Fyn,
Fyttd1, Fzd1, Fzd2, Fzd3, Fzd4, Fzd5, Fzd7, Fzr1, G2e3, G3bp1, G3bp2, G430095P16Rik, G6pc3, Gaa, Gab2, Gabarap, Gabarapl2, Gabbr1, Gabpa, Gabpb1, Gabpb2, Gabra1, Gabra2, Gabrb3, Gabrg3,
Gabrq, Gadd45a, Gadd45b, Gadd45g, Gal3st3, Galc, Gale, Galk1, Galk2, Galnt1, Galnt10, Galnt11, Galnt12, Galnt16, Galnt18, Galnt2, Galnt3, Galnt7, Galnt9, Galr3, Gan, Ganab, Ganc, Gapdh, Gapdhs,
Gapvd1, Gar1, Garin3, Garin4, Garnl3, Garre1, Gars1, Gart, Gas1, Gas2, Gas2l3, Gata2, Gatad1, Gatad2a, Gatad2b, Gatb, Gatc, Gba2, Gbf1, Gbp10, Gbp11, Gbp2, Gbp4, Gbp5, Gbp6,
Gbp8, Gbp9, Gca, Gcat, Gcc1, Gch1, Gclm, Gcn1, Gcnt2, Gcnt4, Gcsh, Gdap1l1, Gdap2, Gdf1, Gdf10, Gdf3, Gdf6, Gdi1, Gdi2, Gdpd1, Gdpgp1, Gemin5, Gemin7, Gen1, Get1,
Get4, Gfer, Gfm1, Gfm2, Gfod1, Gfod2, Gfpt2, Gfra1, Gfus, Gga2, Gga3, Ggct, Ggh, Ggnbp1, Ggnbp2, Ggps1, Ggt7, Ggta1, Ghitm, Ghr, Gid4, Gid8, Gin1, Ginm1, Gins1,
Gins2, Gins3, Gins4, Gipc1, Gipc2, Gipc3, Gipr, Git1, Gja3, Gjb3, Gjc1, Gk5, Gkap1, Gla, Glb1, Glb1l, Glcci1, Glce, Gldc, Glg1, Gli3, Glipr2, Glis1, Glis3, Glo1,
Glod4, Glra1, Glra2, Glrx2, Glrx3, Glrx5, Gls, Gls2, Gltp, Gltpd2, Glud1, Glul, Glyr1, Gm10188, Gm10190, Gm10295, Gm10300, Gm10308, Gm10309, Gm10490, Gm10491, Gm10549, Gm10644, Gm10715, Gm10717,
Gm10719, Gm10720, Gm10722, Gm10762, Gm10840, Gm10941, Gm11042, Gm11168, Gm11175, Gm11627, Gm11992, Gm12258, Gm12830, Gm14393, Gm14401, Gm14443, Gm16253, Gm17535, Gm19426, Gm20390, Gm20422, Gm20431, Gm20449, Gm20458, Gm20503,
Gm20517, Gm20532, Gm20604, Gm20695, Gm20708, Gm21981, Gm21992, Gm26620, Gm26920, Gm26938, Gm28036, Gm28047, Gm28051, Gm28434, Gm28557, Gm28778, Gm3468, Gm37240, Gm37988, Gm38303, Gm42688, Gm42791, Gm42878, Gm42957, Gm43302,
Gm43552, Gm43720, Gm43738, Gm4791, Gm4792, Gm4922, Gm49342, Gm527, Gm5444, Gm5447, Gm5464, Gm5468, Gm5475, Gm5784, Gm5901, Gm6658, Gm7008, Gm8206, Gm8237, Gm867, Gm9, Gm973, Gm9776, Gm9936, Gm9945

Transcription factor: Sall4 (spalt like transcription factor 4)
